Organism: Homo sapiens
Source: GenCC gene-disease validity submissions

Genes (1):
- CYP1B1 (cytochrome P450 family 1 subfamily B member 1): definitive (autosomal recessive, Ambry Genetics); definitive (autosomal recessive, ClinGen) PMID:11403040 PMID:19234632

Disease: CYP1B1-related glaucoma with or without anterior segment dysgenesis
Identifier: MONDO:0800472
